Organism: Homo sapiens
Source: DisGeNET, all sources
Class: Neoplastic Process

Score 0.3 or more (1):
KMT2A

Score below 0.1, mostly text-mined (6):
- CCR7 (C-C motif chemokine receptor 7)
- MECOM (MDS1 and EVI1 complex locus)
- MLLT3 (MLLT3 super elongation complex subunit)
- MIR17 (microRNA 17)
- MIR19A (microRNA 19a)
- MIR17HG (miR-17-92a-1 cluster host gene)

Disease: Acute myeloid leukemia, 11q23 abnormalities
UMLS: C1292775
